Organism: Homo sapiens
Source: miEAA, miRTarBase mature

microRNAs (65):
- hsa-miR-151a-5p
- hsa-miR-7-5p
- hsa-miR-6891-5p
- hsa-miR-6721-5p
- hsa-miR-6797-5p
- hsa-miR-3175
- hsa-miR-139-3p
- hsa-miR-486-3p
- hsa-miR-6743-5p
- hsa-miR-1321
- hsa-miR-4763-3p
- hsa-miR-149-3p
- hsa-miR-6851-5p
- hsa-miR-1827
- hsa-miR-6134
- hsa-miR-4693-3p
- hsa-miR-548ar-3p
- hsa-miR-7854-3p
- hsa-miR-155-5p
- hsa-miR-4316
- hsa-miR-151b
- hsa-miR-6883-5p
- hsa-miR-4747-5p
- hsa-miR-6809-5p
- hsa-miR-5586-3p
- hsa-miR-1249-5p
- hsa-miR-1252-5p
- hsa-miR-5195-5p
- hsa-miR-6754-5p
- hsa-miR-1207-5p
- hsa-miR-4750-3p
- hsa-miR-548az-3p
- hsa-miR-4710
- hsa-miR-9500
- hsa-miR-8085
- hsa-miR-6847-5p
- hsa-miR-3150b-3p
- hsa-miR-4739
- hsa-miR-4728-5p
- hsa-miR-4756-5p
- hsa-miR-5192
- hsa-miR-5196-5p
- hsa-miR-4257
- hsa-miR-6785-5p
- hsa-miR-548a-3p
- hsa-miR-4779
- hsa-miR-4784
- hsa-miR-1323
- hsa-miR-548f-3p
- hsa-miR-3173-3p
- hsa-miR-4533
- hsa-miR-3689d
- hsa-miR-4709-3p
- hsa-miR-6859-3p
- hsa-miR-6823-3p
- hsa-miR-6880-5p
- hsa-miR-6165
- hsa-miR-6731-5p
- hsa-miR-6846-3p
- hsa-miR-548e-3p
- hsa-miR-4688
- hsa-miR-4441
- hsa-miR-548o-3p
- hsa-miR-4270
- hsa-miR-2114-3p

microRNA set: KRT80
